# ZNF85 (zinc finger protein 85)

Organism: Homo sapiens
Source: ChEA3, ARCHS4 co-expression library
Content: the 300 genes whose expression follows the factor's most closely across public RNA-seq samples

Co-expressed genes (300):
METTL18, ETNK1, N4BP2, ATXN7L3, PIBF1, OMA1, U2AF2, ZNF681, MINK1, SDF4, UPF1, NAP1L1, SRP9, GANAB, MOGS, BAG6, RO60, NFE2L1, ZNF100, EIF4E, NUCB1, TBL1XR1, LRRCC1, FAM221A, RAB35,
NPAP1, APH1A, ISY1-RAB43, SZRD1, ZNF43, MORF4L1, MRPL42, CHMP4B, INPPL1, ZNF891, NELFB, TAOK2, PRKCSH, PPP1R9B, SUPT6H, PRRC2A, RAB5C, MGAT4B, WNK3, PRPF19, MMS22L, NOP9, SH3BP5L, SEC61A1, HNRNPL,
TMEM259, ZNF738, PTBP2, EIF4G1, P4HB, GNB2, DNAJC5, BLTP2, PPP6R1, SRSF6, GNB1, CAPNS1, CENPB, KDM5C, ARF3, AKT1, LASP1, NACC1, ZBTB8B, ZNF431, RAB1B, SBF1, GRINA, HDGF, LAMP1,
ZBTB8A, TRAF7, WDR1, CIC, ZNF675, TLE5, PNPLA6, SNRNP70, SRSF3, MYH9, CDC42BPB, HELLS, ZDHHC5, SMG5, HNRNPUL2-BSCL2, PBX2, TCF23, HNRNPUL1, PRKACA, ATP1A1, DVL1, ZNF713, CA5A, FLII, PTPA,
HDLBP, AEBP2, INTS1, CXADR, ZNF626, TLN1, TFE3, NEURL4, ARHGDIA, CHPF2, ANAPC2, CLUH, CSNK1G2, ZNF793, FBRS, CCDC90B, METTL8, LCLAT1, TRAPPC2, PPP1R12C, TRIM59, DNM2, YKT6, PLEKHM2, PLXNB2,
ZNF850, ERF, CTDNEP1, SCAF1, ANKRD52, EHBP1L1, ZBTB7B, HIRA, TBC1D9B, ZNF93, KIR3DX1, TMEM63B, ACTN4, PCNX3, EEF2, USP5, ACIN1, SLC39A7, HCAR1, ANXA11, NPFFR1, OGFR, LHFPL5, TLK1, RPS6KA4,
CLPTM1, ZNF37BP, UBE2Z, SEPTIN9, ZNF566, SLC4A2, PPP1CB, FAM168B, RAD23B, SART1, PCDHA4, SCRIB, ZNF598, HNRNPH1, ESRRA, NANOG, GLYR1, PSMD3, ZC3H7B, AP4S1, CARM1, ACADVL, CCDC122, ZNF568, ANXA6,
SKI, ZNF829, USP19, ZNF382, ZNF273, PKM, NOMO2, DAZAP1, SEC16A, ZDHHC15, INF2, WDTC1, PES1, ZNF99, GNAI2, ZNF865, SCYL1, MPRIP, CAPN1, CANT1, ZNF480, BCAT1, DNAJB2, OR7D2, TPD52L2,
HTN1, ORC4, PACSIN2, MAP7D1, ZMIZ2, ACBD7, KIF1C, IRAK1, SND1, TMED9, ARHGEF2, ZNF286A, ZNF195, ZNF826P, ZNF124, MAPKAPK2, ARFGAP1, CENPK, EIF4H, PTPN23, ZNF506, UBTF, GSK3A, CLCN7, CSNK1A1,
NIBAN2, OLA1P3, FGF13, SF1, FOXL2NB, MAPK1IP1L, LRP10, GCN1, RAPGEF1, PIEZO1, CNOT12, ZNF556, EIF3E, TMEM68, ARHGEF11, NDST1, B4GALT6, MLLT1, CACUL1, RNFT2, SBNO2, PKN1, ATN1, LENG8, FLNA,
VARS1, SPATA6L, MYO1C, PKD1L2, ZNF674, MTA2, IMMP1L, PPP3R1, ADD1, KATNBL1, CRIPTO3, RER1, LRRC59, RXRA, CNOT7, ACVR2A, UBE2V2, ZNF716, MSN, REXO1, HNRNPUL2, ADAM15, PSPN, CEP43, TRIM25,
TMSB15A, MAZ, KHNYN, SANBR, KLF16, CERS2, GTF2IRD2, RRBP1, ZNF814, ERGIC1, SUMO2, GTF3C1, GIPC1, SRRM2, ACOXL, PLCB3, BAG4, BCL9L, MLEC, CYP27C1, CLSTN1, DELEC1, FURIN, PAAF1, FBXL19
